Organism: Homo sapiens
Source: DGIdb

Targets (8):
- ALDH1A1 (aldehyde dehydrogenase 1 family member A1): DTC
- CYP2C19 (cytochrome P450 family 2 subfamily C member 19): PharmGKB
- CYP3A4 (cytochrome P450 family 3 subfamily A member 4): NCI
- HMGB1 (high mobility group box 1): NCI
- MRPL36 (mitochondrial ribosomal protein L36): inhibitor; ChEMBL
- RPSA (ribosomal protein SA): inhibitor; ChEMBL
- TAS2R41 (taste 2 receptor member 41): agonist; GuideToPharmacology
- TAS2R8 (taste 2 receptor member 8): agonist; GuideToPharmacology

Compound: CHLORAMPHENICOL
